# FOXD4L5 (forkhead box D4 like 5)

Organism: Homo sapiens
Source: ChEA3 tissue library, muscle
Content: genes co-expressed with the factor in samples of this tissue

Co-expressed genes (300):
GABRG1, PCSK5, MGAT4D, ROCK1P1, AC105342.1, CDC27P1, TDRD15, ANKRD20A8P, MORC1, ABCC13, USP17L11, ZNF72BP, REXO1L1P, RP11-341D18.2, OR11A1, TCP10L3, DSG4, LRTM3, ANKRD20A3P, AC008565.1, RAB6C-AS1, TMCO5A, RP1-274L7.4, ST8SIA3, CDC27P3,
VN1R7P, GRIN2B, CYSLTR1, TOPAZ1, GRAMD4P3, GS1-54N10.1, SLCO1A2, STPG2, GRM5, LDHAL6CP, TMEM45A, HHLA1, OR4A14P, TBC1D8B, RAD51AP2, CCDC73, GABRG3, MORC4, UGT8, BOD1L2, ABCA13, HTN1, FAM9B, PPIAL4G, MROH2B,
DLGAP2, CFAP54, PACRGL, DCDC1, BLOC1S6, RP11-241F15.3, SKINT1L, CDH7, CSMD3, FTO, COL6A5, SSX6P, KMO, C1orf141, CNGB3, AMER2, PHKBP1, CFHR5, ARHGAP42P5, ZNF355P, SAGE4P, C18orf63, EFCAB6, GRID2, RP11-153M7.3,
MIPOL1, MAB21L3, ASTN2, BAGE2, ANKRD30BP2, OR2H1, ANKRD36BP2, ASB3, RP11-407P18.1, ANKRD31, KSR2, RFX4, AC009541.1, OPRM1, XKR9, GOLGA8CP, TMEM212, SLC15A5, GABRR3, RP4-791C19.1, SLC9A4, UGT2A1, RP11-526D8.7, PIWIL1, ADAM7,
ORC4, CHIAP2, MTCO1P1, CCDC122, HAUS6P2, VN2R3P, RP11-574M7.1, ODF2L, PIK3C2G, GNRHR2, KPNA5, HYDIN, PCDHA4, SCML4, RGSL1, C4orf36, PARP15, AKR1B10P2, TBC1D32, GLYATL1, ATP5MGL, MC2R, CCDC169, KCNV1, OFCC1,
CIBAR2, CFAP65, POTEC, CALB1, DCC, CTD-2311M21.2, WDPCP, SPATA31D5P, TCTN1, ADGRG4, ADAM18, DNAH7, USH2A, SULT1B1, HSF5, AC008132.13, SEMG2, ZSCAN30, TEX13C, KLRD1, NME7, EXD1, MTCO3P39, NOS2P3, SRD5A1,
UTS2B, XRCC2, GABRA1, AC009299.4, HTN3, SLC6A14, MRE11P1, GLIPR1L2, RP11-460G11.2, TRAPPC3L, CFAP69, EYS, GOLGA8F, RP11-308D16.2, RP11-342F21.1, FAM241A, CYP46A1, KYNU, ZC3H11D, ZNF519P1, REDIC1, FAM135B, DACH2, ATP5F1AP10, CT476828.21,
CT476828.5, MGAT4C, SUCLG2P4, IYD, ELAVL4, SCD5, FSIP2, SPC25, PLA2G4D, SVOPL, GPRC6A, PLCZ1, SFTPB, AP002962.1, ADAM2, RNF17, RP11-331G2.6, RP11-749H20.3, HRG, MAP3K19, FRK, SCGB3A2, SHISA9, ZNF670-ZNF695, AL023806.1,
GPR12, LRRK1, INTU, POU2AF1, ZNF519, RP11-153I24.5, BRS3, MUC7, FAM228B, RGS13, ACSM2A, MOBP, EPPIN, OPHN1, TPD52L3, TESPA1, ACSM2B, RP11-536C10.3, ZNF471, STK33, DNAH12, TCAF2, SULT1C5P, UNC80, BNIP3P41,
DCAF8L2, DNAH8, ST18, ZNF804B, FUT9, OR52A1, CYB5R4, C8orf34, NXNL2, CLLU1, MYT1L, IGFL4, ZDHHC15, TRPC5, KIAA1328, ARMC3, NEUROD4, OR4F17, CHIA, FAM111B, GALR1, CUBNP1, RP11-1134I14.2, HERC2P8, TEX9,
GOLGA6L22, CCDC125, MTRFR, OR12D3, DNAH6, PAK5, CCDC148, RP11-189G24.2, DYNAP, ATP10B, RP11-626K17.5, SRRM4, RP11-313J2.1, DNTTIP2, TBC1D29P, CPN2, TEX28, ADAM29, ANKRD30A, TPTE, HERC2P5, IQCF3, CLDN16, DELEC1, ARHGAP42P4,
XKR7, WTIP, SFT2D2, RP11-10O17.1, ADAMTSL3, ADGRF1, FCRL5, DTHD1, PPP4R3C, NIBAN3, WDR72, CXADRP3, ZKSCAN3, SPEF2, ATP9B, DUX4L26, WHAMMP2, SEPTIN14, RP11-629F19.1, PABPC1P13, SLC18A1, GRM4, ZNF788P, SCN1A, KIAA2012
